# L-methionine biosynthetic process

Organism: Mus musculus
Source: Gene Ontology annotations
Aspect: biological process
Evidence codes: IBA biological aspect of ancestor; IDA direct assay; IEA electronic annotation; IMP mutant phenotype; ISO sequence orthology

The chemical reactions and pathways resulting in the formation of L-methionine, the L-enantiomer of (2S)-2-amino-4-(methylsulfanyl)butanoic acid.

Genes annotated directly (6):
- Bhmt (betaine-homocysteine methyltransferase): acts upstream of or within, IDA PMID:15217352
- Mthfr (methylenetetrahydrofolate reductase): acts upstream of, ISO | acts upstream of or within, IMP PMID:15217352 | involved in, IBA; IEA
- Mtr (5-methyltetrahydrofolate-homocysteine methyltransferase): acts upstream of or within, IMP PMID:11158293 | involved in, IBA; ISO; IEA
- Bhmt2 (betaine-homocysteine methyltransferase 2): acts upstream of or within, ISO PMID:11087663
- Mtrr (5-methyltetrahydrofolate-homocysteine methyltransferase reductase): involved in, IMP PMID:17369066; IBA; IEA; ISO
- Mthfd1 (methylenetetrahydrofolate dehydrogenase (NADP+ dependent), methenyltetrahydrofolate cyclohydrolase, formyltetrahydrofolate synthase): acts upstream of, ISO

Further genes annotated to more specific terms (1):
- Nit2 (nitrilase family, member 2)

Identifier: GO:0071265
Synonyms: L-methionine anabolism; L-methionine biosynthesis; L-methionine formation; L-methionine synthesis
Parent terms: is a sulfur amino acid biosynthetic process; is a L-methionine metabolic process; is a aspartate family amino acid biosynthetic process
Child terms with annotated genes: 'de novo' L-methionine biosynthetic process (1); L-methionine salvage (4)
